proteasome binding
Dictyostelium discoideum, Gene Ontology annotations

Binding to a proteasome, a large multisubunit protein complex that catalyzes protein degradation.

Identifier: GO:0070628
Parent terms: is a protein-containing complex binding
Aspect: molecular function
Evidence codes: IBA biological aspect of ancestor; IEA electronic annotation

Genes annotated directly (2):
- psmE4 (proteasome activator complex subunit 4): enables, IEA
- psmF1 (proteasome inhibitor PI31 subunit): enables, IEA

Genes annotated directly: enables, IBA (6):
DDB_G0275557, usp14, DDB_G0279421, DDB_G0277787, rcbA, psmG1
